Organism: Homo sapiens
Source: Enrichr library COVID-19 Related Gene Sets 2021
Set type: gene sets from coronavirus studies: infection signatures, host interactors and screen hits
Resource: https://maayanlab.cloud/covid19/

Genes (122):
- ACAT2 (acetyl-CoA acetyltransferase 2)
- ACYP2 (acylphosphatase 2)
- ADAMTS1 (ADAM metallopeptidase with thrombospondin type 1 motif 1)
- ADRA2C (adrenoceptor alpha 2C)
- ANAPC7 (anaphase promoting complex subunit 7)
- ANKRD1 (ankyrin repeat domain 1)
- ANKRD45 (ankyrin repeat domain 45)
- AOC2 (amine oxidase copper containing 2)
- APOBEC3C (apolipoprotein B mRNA editing enzyme catalytic subunit 3C)
- ARGLU1 (arginine and glutamate rich 1)
- ATOH1 (atonal bHLH transcription factor 1)
- BLID (BH3-like motif containing, cell death inducer)
- BTAF1 (B-TFIID TATA-box binding protein associated factor 1)
- CCL2 (C-C motif chemokine ligand 2)
- CHAC1 (ChaC glutathione specific gamma-glutamylcyclotransferase 1)
- CLDND2 (claudin domain containing 2)
- CLEC2L (C-type lectin domain family 2 member L)
- CLHC1 (clathrin heavy chain linker domain containing 1)
- CNFN (cornifelin)
- CNN1 (calponin 1)
- COL17A1 (collagen type XVII alpha 1 chain)
- COL7A1 (collagen type VII alpha 1 chain)
- COMP (cartilage oligomeric matrix protein)
- CXCL8 (C-X-C motif chemokine ligand 8)
- DQX1 (DEAQ-box RNA dependent ATPase 1)
- DUSP21 (dual specificity phosphatase 21)
- EFNA1 (ephrin A1)
- EGR1 (early growth response 1)
- ENC1 (ectodermal-neural cortex 1)
- EPC2 (enhancer of polycomb 2)
- ETNK2 (ethanolamine kinase 2)
- EXT1 (exostosin glycosyltransferase 1)
- EXTL1 (exostosin like glycosyltransferase 1)
- FBLL1 (fibrillarin like rRNA 2'-O-methyltransferase 1)
- FGF16 (fibroblast growth factor 16)
- FILIP1L (filamin A interacting protein 1 like)
- FLRT3 (fibronectin leucine rich transmembrane protein 3)
- GABRA1 (gamma-aminobutyric acid type A receptor subunit alpha1)
- GNAZ (G protein subunit alpha z)
- GP1BB (glycoprotein Ib platelet subunit beta)
- GPR75 (G protein-coupled receptor 75)
- GPR87 (G protein-coupled receptor 87)
- HAMP (hepcidin antimicrobial peptide)
- HJURP (Holliday junction recognition protein)
- HMCN1 (hemicentin 1)
- HNRNPA0 (heterogeneous nuclear ribonucleoprotein A0)
- HNRNPH1 (heterogeneous nuclear ribonucleoprotein H1)
- HOXD12 (homeobox D12)
- HTR1D (5-hydroxytryptamine receptor 1D)
- ICAM5 (intercellular adhesion molecule 5)
- ID1 (inhibitor of DNA binding 1)
- IGDCC4 (immunoglobulin superfamily DCC subclass member 4)
- INHBA (inhibin subunit beta A)
- INHBE (inhibin subunit beta E)
- IZUMO2 (IZUMO family member 2)
- KCND1 (potassium voltage-gated channel subfamily D member 1)
- KLF7 (KLF transcription factor 7)
- KRCC1 (lysine rich coiled-coil 1)
- KRT20 (keratin 20)
- KRT32 (keratin 32)
- LENG8 (leukocyte receptor cluster member 8)
- LFNG (LFNG O-fucosylpeptide 3-beta-N-acetylglucosaminyltransferase)
- LIF (LIF interleukin 6 family cytokine)
- LMNTD2 (lamin tail domain containing 2)
- LRRC17 (leucine rich repeat containing 17)
- LRRC3 (leucine rich repeat containing 3)
- LTC4S (leukotriene C4 synthase)
- MARCKSL1 (MARCKS like 1)
- METTL25 (methyltransferase like 25)
- MN1 (MN1 proto-oncogene, transcriptional regulator)
- MSANTD2 (Myb/SANT DNA binding domain containing 2)
- MSC (musculin)
- NGF (nerve growth factor)
- NLK (nemo like kinase)
- NOP14 (NOP14 nucleolar protein)
- NPPB (natriuretic peptide B)
- NUFIP2 (nuclear FMR1 interacting protein 2)
- OGT (O-linked N-acetylglucosamine (GlcNAc) transferase)
- P2RX3 (purinergic receptor P2X 3)
- PAN2 (poly(A) specific ribonuclease subunit PAN2)
- PARD6A (par-6 family cell polarity regulator alpha)
- PDZK1IP1 (PDZK1 interacting protein 1)
- PICK1 (protein interacting with PRKCA 1)
- PITRM1 (pitrilysin metallopeptidase 1)
- PMEPA1 (prostate transmembrane protein, androgen induced 1)
- POLR1C (RNA polymerase I and III subunit C)
- PPM1H (protein phosphatase, Mg2+/Mn2+ dependent 1H)
- PTGER4 (prostaglandin E receptor 4)
- RAPGEFL1 (Rap guanine nucleotide exchange factor like 1)
- RGP1 (RGP1 partner of RAB6A GEF complex)
- SAMD4A (sterile alpha motif domain containing 4A)
- SGK1 (serum/glucocorticoid regulated kinase 1)
- SLC25A22 (solute carrier family 25 member 22)
- SLC7A3 (solute carrier family 7 member 3)
- SORCS3 (sortilin related VPS10 domain containing receptor 3)
- SPACA3 (sperm acrosome associated 3)
- SRPK3 (SRSF protein kinase 3)
- SRSF2 (serine and arginine rich splicing factor 2)
- SRSF7 (serine and arginine rich splicing factor 7)
- SSC5D (scavenger receptor cysteine rich family member with 5 domains)
- SYT4 (synaptotagmin 4)
- TAF13 (TATA-box binding protein associated factor 13)
- TAGLN (transgelin)
- TGFBI (transforming growth factor beta induced)
- THOC1 (THO complex subunit 1)
- TLDC2 (TBC/LysM-associated domain containing 2)
- TMEM170B (transmembrane protein 170B)
- TMEM179 (transmembrane protein 179)
- TNFSF10 (TNF superfamily member 10)
- TNP1 (transition protein 1)
- TP53I3 (tumor protein p53 inducible protein 3)
- TRIM72 (tripartite motif containing 72)
- TTC32 (tetratricopeptide repeat domain 32)
- VPS51 (VPS51 subunit of GARP complex)
- WFDC3 (WAP four-disulfide core domain 3)
- XKR4 (XK related 4)
- YTHDF1 (YTH N6-methyladenosine RNA binding protein F1)
- ZDHHC23 (zDHHC palmitoyltransferase 23)
- ZNF32 (zinc finger protein 32)
- ZNF322 (zinc finger protein 322)
- ZNF512 (zinc finger protein 512)
- ZNRF3 (zinc and ring finger 3)

Gene list: SARS-CoV perturbation; 162 Down Genes from GEN3VA; Human Vero E6 cells; Accession: GSE30589 Platform: GPL570 Entry 5
Study: GSE30589
